Organism: Homo sapiens
Source: Enrichr library BioPlex 2017
Set type: proteins that physically interact with the named protein or belong to its complex
Resource: http://bioplex.hms.harvard.edu/

Genes (32):
BTNL8, CD79B, CDC50B, CHRNA3, CHRND, COMMD6, DTWD2, ERGIC3, FADS3, FAM171B, HEPACAM2, IL17RB, IL1R1, LGALS3, LGALS8, LGALS9, LMAN2L, MCOLN3, MRAP2, PTGER3, PTGIR, RAET1E, SFTPC, SLC20A1, SYT12,
TGFBR2, TMEM231, TMEM52B, TNFRSF10A, TNFRSF10B, TNFSF13B, ZACN

Gene set: MFAP3
